epidermis
Homo sapiens, Harmonizome dataset GeneRIF Biological Term Annotations

The outer epithelial layer of the external integument of the animal body that is derived from the embryonic epiblast; specifically: the outer nonsensitive and nonvascular layer of the skin of a vertebrate that overlies the dermis. (BRENDA Tissue and Enzyme Source Ontology, BTO_0000404)

Set type: biological term
Association: gene-biological term associations from literature-supported statements describing functions of genes
Measurement: association by literature curation

Genes (232):
IL22, MMP2, KRT79, CXCL10, CLDN1, CCL20, TP53, CD44, CYP4F8, FOS, ANXA9, STAT3, TCHHL1, IGF1, ST14, BCHE, MMP9, GLIS1, SDC1, CCND1, VEGFA, AQP3, MDM2, GAS6, CCN2,
FOXE1, CDSN, A2ML1, ADRB2, MTOR, CXCL9, PPARD, ABCB1, IRF3, FURIN, CTSV, FLG, S100A9, NRP2, NES, SULT2B1, CTNNB1, EPAS1, HBEGF, DEFB103B, SEMA3A, LRP1, ALDH1A3, S100A8, ERBB2,
NOTCH3, CCND3, TLR2, LCN2, CTSL, TSLP, IL24, FABP5, EDNRB, SPTLC1, PSPH, CD1A, RHOD, NQO1, KRT14, BAX, LAMC2, KRT9, CFL1, MIR449A, PKP1, PSORS4, NGF, IL13, CLEC7A,
TGM1, SLC27A1, CHUK, LGALS3, FLT1, CHRNA7, BIRC5, YY1, NOTCH1, SPTLC2, HTR2A, HSPB1, ASAH2, CASK, CCND2, RARRES2, EREG, DKK3, AIM2, SPINK6, ORAI1, PLB1, CDH1, KLF4, DSC1,
BTC, CCL17, NFE2L2, NIPAL4, MC1R, PDPN, IVL, TGFA, TNFSF11, CD99, TLR4, IHH, ESR1, HTR1A, F2RL1, FASLG, SLC39A2, SPINK5, MAPK8, AREG, POF1B, KLK5, S100A7, KDR, DEFB1,
AKT1, FAS, RHO, CCR3, GRIN1, OPN1SW, DSTN, UCP1, WNT3A, AGTR2, TP63, CST6, HOXB4, COL17A1, NRP1, LAMA3, CCHCR1, DSG1, MYC, RNASE7, FN1, SERPINB3, CALML5, TRPA1, PPL,
GPER1, IL10, DKK1, JUP, CXCL11, P2RX5, NOTCH2, IL20, CCL27, HIF1A, P2RX7, OGG1, ABCG1, MIR146A, MMP1, KRT19, CD3G, IL1A, MMP19, AGTR1, KLK7, TGFBR2, IL18R1, PADI4, GAP43,
ABCA12, LGI3, DEFB4A, CALML3, LGALS7, EDNRA, CSPG4, ACSL5, DNAJA3, PIK3R1, TNF, IL33, MAP2K1, KRT5, RAB10, EGFR, EDN1, PTK2B, CD36, CFTR, DANCR, DSG4, CASP3, SLURP1, NTRK1,
OPN1LW, ATP2A2, EPHA1, TXNIP, P2RY1, CCL5, TGM3, LORICRIN, CDKN2A, CCL2, SHH, MIR21, BCL2, ESR2, ERBB3, CASP14, P2RY2, CD207, PDGFB, MAP2K2, KRT10, PTGS2, SLC6A4, DDIT3, KRT1,
SIRT6, OPN1MW2, FLT4, PTTG1, TGFB1, SOD2, HRNR
